Organism: Homo sapiens
Source: GeneSigDB
Tissue: Esophagus
Study organism: Human
Platform: affy_U133A
Source paper: PMID 15814623, Table31

Genes (34):
DAZ4, EGR4, RPS6KB1, MUC5B, PCDHA12, FABP1, ORM1, FGFR2, DAZ3, DUSP6, SI, SLC7A5, CA1, NUDT2, DAZ2, ING1, CCN2, UGT2B17, EGR3, PHLDA1, SOX9, HS3ST1, ATP2A3, SLC26A3, ADAMTS1,
MUC2, NR4A3, SCGB2A1, GABRP, PMAIP1, WEE1, PGA5, PGC, PCK1

Signature: Esophagus_Helm05_40genes
Table 3. Candidate gene predictors of progression to adenocarcinoma in Barrett's esophagus
